# aryl sulfotransferase activity

Organism: Pseudomonas aeruginosa PAO1
Source: Gene Ontology annotations
Aspect: molecular function
Evidence codes: IEA electronic annotation

Catalysis of the reaction: 3'-phosphoadenosine 5'-phosphosulfate + a phenol = adenosine 3',5'-bisphosphate + an aryl sulfate.

Genes annotated directly (1):
- PA2336 (hypothetical protein): enables, IEA

Identifier: GO:0004062
Synonyms: aryl sulphotransferase activity
Parent terms: is a sulfotransferase activity
